Pengilleyia rothii: curated Gene Ontology annotations
Source: UniProt-GOA
Evidence codes: EXP inferred from experiment; IDA direct assay

defense response to Gram-negative bacterium (biological process, GO:0050829)
- P86505 (Caerin-3.1): involved in, IDA PMID:16124032
- P86503 (Caerin-1.16): involved in, IDA PMID:16124032
- P86501 (Caerin-1.1): involved in, IDA PMID:16124032
- P86502 (Caerin-1.10): involved in, IDA PMID:16124032

defense response to Gram-positive bacterium (biological process, GO:0050830)
- P86505: involved in, IDA PMID:16124032
- P86503: involved in, IDA PMID:16124032
- P86501: involved in, IDA PMID:16124032
- P86502: involved in, IDA PMID:16124032

negative regulation of nitric-oxide synthase activity (biological process, GO:0051001)
- P86505: involved in, IDA PMID:16124032
- P86504 (Caerin-2.1): involved in, IDA PMID:16124032

positive regulation of leukocyte proliferation (biological process, GO:0070665)
- P86508 (Rothein 1): involved in, IDA PMID:16124032
- P86503: involved in, IDA PMID:16124032

positive regulation of smooth muscle contraction (biological process, GO:0045987)
- P86506 (Caerulein 1.1): involved in, IDA PMID:16124032
- P86508: involved in, IDA PMID:16124032
- P86503: involved in, IDA PMID:16124032

extracellular region (cellular component, GO:0005576)
- P86515 (Rothein 4.1): located in, IDA PMID:16124032
- P86506: located in, IDA PMID:16124032
- P86508: located in, IDA PMID:16124032
- P86505: located in, IDA PMID:16124032
- P86503: located in, IDA PMID:16124032
- P86501: located in, IDA PMID:16124032
- P86509 (Rothein 2.1): located in, IDA PMID:16124032
- P86502: located in, IDA PMID:16124032
- P86504: located in, IDA PMID:16124032
- P86514 (Rothein 3.4): located in, IDA PMID:16124032
- P86511 (Rothein 3.1): located in, IDA PMID:16124032
- P86507 (Caerulein 1.2): located in, EXP PMID:16124032
- P86512 (Rothein 3.2): located in, IDA PMID:16124032
- P86513 (Rothein 3.3): located in, IDA PMID:16124032
- P86510 (Rothein 2.2): located in, IDA PMID:16124032
